ZNF614 (zinc finger protein 614)
Homo sapiens, ChEA3 tissue library, fibroblast

Content: genes co-expressed with the factor in samples of this tissue

Co-expressed genes (300):
CR1L, CTD-2342I9.1, WDHD1, NANOGP5, RBM12, TUBB4BP1, PIGA, GCNT2, EML4, BCRP5, FNBP1L, MCCC2, ZNF649, AC073415.2, ZNF721, FUBP1, JARID2, ZFP42, HTR7, NPM1, G3BP1, TRIM24, GRIP1, ZNF678, RAD54B,
PRR14L, SET, LIN28B, RP11-326C3.16, AE000658.30, TET1, RESF1, FAM169A, P2RY1, DRAXIN, GNAL, ESRP1, N4BP2, LLGL2, PRKX, AASS, KDM6A, CXADR, GEN1, DCP2, SINHCAF, USP44, POLR3G, GABRB3, GYG2,
PPIL1, ATP1A2, PRDM5, RAB3GAP2, TUNAR, IFNLR1, ZNF121, CHD7, JMJD1C, HOMER1, MAL2, CECR2, CRIPTO, LIN28A, IGF2BP1, PDE7A, RIF1, RP11-255H23.2, PPP4R2, NUP155, FGFR2, USP37, GPBP1, EPB41L4B, KLHL23,
SALL4, STRBP, ZNF254, AIF1L, L1TD1, GRK3, IGF2BP3, USP9X, PCDH11X, CLK4, F11R, DAZL, KDF1, GULP1, ALMS1, E2F5, VRTN, MAPK6, TRIM71, ZNF737, WNK3, NSD1, AHCTF1, TAF4B, PHLPP1,
AZIN1, VASH2, POU2F1, FAR2P2, HELLS, JADE1, SP4, SALL2, CRIP3, CALHM1, STK26, DEPDC1B, E2F6P1, ZNF551, RBM47, RP11-27I1.6, CAMKV, RP11-1007J8.1, ADGRV1, HMGN1P10, ACVR2B, B3GAT1, HNRNPC, HEATR1, EPCAM,
LRRC8B, ARHGAP8, MYCN, NANOG, CGNL1, MED12L, ARL5B, CHML, CCNJ, SELENOI, CUX2, MBTD1, TC2N, AC133551.1, CCDC88C, ADD2, SRSF3, PRDM14, PTBP3, MYSM1, ZNF850, PPM1H, SMARCC1, VPS26AP1, DDX18,
FZD3, LRBA, TP53TG3F, IL17RD, UGP2, NUFIP2, CCNB1IP1, XRCC5, SEPHS1, KLKB1, RP11-460I13.6, TUBB2B, LCK, CNTNAP2, XPO4, VWDE, DHX15, NAP1L1, RP11-175P13.3, ZC3H14, PPP6R3, GINS1, SACK1F, ZNF589, HOOK1,
RBM12B, MDN1, NR6A1, SCG3, H3P38, PROM1, NKAIN1, CALN1, GRID2, EPB41, RSL1D1, BRWD1, IQGAP2, RFX7, ZNF525, RP11-1070A24.1, LRATD2, LRIG2, NFE2L3, PROKR1, USP46, HSPD1, AP1M2, RPS3A, SEMA6A,
ZNF398, TDRP, TFAM, RP11-231P20.5, ADCY2, SUPT16H, PPM1E, PAPOLA, LRRN1, CACNA1B, NLRP2, PIK3C2A, PAICS, BEND3, ZNF462, G3BP2, ZNF43, CENPV, PHC1, ZNF714, PARP8, CD24, NKX1-2, PANK3, CBX2,
ZBTB39, DENND1C, HAUS6, RAB11FIP4, ZMYM2, ZNF879, TMEM125, FLVCR1, SORL1, ZNF681, TTC9, DNA2, PLS1, BEND4, ZNF146, ADNP2, RASL11B, GLDC, SYNE2, ZNF134, OTX2, RBM27, NUP205, SLCO4C1, SNRPN,
LYPLA1, ABCE1, SYNE4, SYT6, ANAPC1, ORC2, NALF2, GPR19, PALD1, LARS1, CTD-2554C21.2, PRKCQ, PIM2, PLEKHG4B, TERF1, ZNF93, ENTREP1, KIF21B, CBX5, GMPS, DGKK, SRSF7, PRKCI, AGPAT5, WDR17,
GTF2H2, PPAT, NAA25, BNIP3P9, KDM1A, ATF7IP, CD2AP, NOL11, CCND2, RP11-313J2.1, SYT2, KNTC1, PREX2, MYO5C, PHF21B, SLC7A3, KIF2A, PSIP1, USP6NL, PPP1R16B, MTBP, ARFGEF3, ESCO1, JPH1, ZNF107
